# NUTM2A-AS1 (NUTM2A antisense RNA 1)

Organism: Homo sapiens
Source: LncTarD

Positively regulated targets (3):
- CD274 (CD274 molecule): Gastric cancer, cell viability(+);cell invasion(+);chemoresistance(+);tumorigenesis(+); PMID 33089970
- TET1 (tet methylcytosine dioxygenase 1): Gastric cancer, ceRNA(miR-376a), cell viability(+);cell invasion(+);chemoresistance(+);tumorigenesis(+); PMID 33089970
- HIF1A (hypoxia inducible factor 1 subunit alpha): Gastric cancer, ceRNA(miR-376a), cell viability(+);cell invasion(+);chemoresistance(+);tumorigenesis(+); PMID 33089970
